# neuronal dense core vesicle (GO:0098992)

Organism: Mus musculus
Source: miEAA, GO Annotations indirect mature

microRNAs (84):
mmu-miR-294-3p, mmu-miR-129-2-3p, mmu-miR-466i-3p, mmu-miR-363-5p, mmu-miR-106a-5p, mmu-miR-290a-5p, mmu-miR-466k, mmu-miR-30d-5p, mmu-miR-18a-5p, mmu-miR-466n-5p, mmu-miR-466j, mmu-miR-3110-5p, mmu-miR-329-3p, mmu-miR-298-5p, mmu-miR-5135, mmu-miR-362-3p, mmu-miR-5101, mmu-miR-340-5p, mmu-miR-150-5p, mmu-miR-30a-5p, mmu-miR-135a-5p, mmu-miR-18b-5p, mmu-miR-295-3p, mmu-miR-511-5p, mmu-miR-543-3p,
mmu-miR-362-5p, mmu-miR-105, mmu-miR-129-1-3p, mmu-miR-466l-5p, mmu-miR-200b-3p, mmu-let-7d-5p, mmu-miR-3087-3p, mmu-miR-292a-5p, mmu-miR-302b-3p, mmu-miR-452-5p, mmu-miR-499-5p, mmu-miR-133a-3p, mmu-miR-653-5p, mmu-miR-878-5p, mmu-miR-3065-5p, mmu-miR-291a-3p, mmu-miR-758-3p, mmu-miR-129-5p, mmu-miR-495-3p, mmu-miR-709, mmu-miR-3089-5p, mmu-miR-3470a, mmu-miR-3085-3p, mmu-miR-5127, mmu-miR-1195,
mmu-miR-381-3p, mmu-miR-3103-3p, mmu-miR-1a-3p, mmu-miR-466f-3p, mmu-miR-206-3p, mmu-miR-30e-5p, mmu-miR-302a-3p, mmu-miR-7b-5p, mmu-miR-124-3p, mmu-miR-34b-5p, mmu-miR-692, mmu-miR-15a-5p, mmu-miR-223-3p, mmu-miR-5125, mmu-miR-3074-2-3p, mmu-miR-9-5p, mmu-miR-669m-5p, mmu-miR-541-5p, mmu-miR-466d-5p, mmu-miR-17-5p, mmu-miR-466m-5p, mmu-miR-302d-3p, mmu-miR-26a-5p, mmu-miR-804, mmu-miR-466h-5p,
mmu-miR-20a-5p, mmu-miR-16-5p, mmu-miR-194-5p, mmu-miR-1933-3p, mmu-let-7b-5p, mmu-miR-3064-5p, mmu-miR-24-3p, mmu-miR-466i-5p, mmu-miR-301b-3p
